LINC01627
Homo sapiens, Enrichr library lncHUB lncRNA Co-Expression

Set type: genes whose expression correlates most with the named gene across public RNA-seq samples
Resource: https://amp.pharm.mssm.edu/lnchub/

Genes (100):
- PSMA8 (proteasome 20S subunit alpha 8)
- GCSAM (germinal center associated signaling and motility)
- SIT1 (signaling threshold regulating transmembrane adaptor 1)
- SASH3 (SAM and SH3 domain containing 3)
- RASL11A (RAS like family 11 member A)
- NIBAN3 (niban apoptosis regulator 3)
- ARHGAP25 (Rho GTPase activating protein 25)
- LSM8 (LSM8 homolog, U6 small nuclear RNA associated)
- TRIM42 (tripartite motif containing 42)
- SH2B2 (SH2B adaptor protein 2)
- NLRP4 (NLR family pyrin domain containing 4)
- SHISA8 (shisa family member 8)
- CXCR5 (C-X-C motif chemokine receptor 5)
- LY86 (lymphocyte antigen 86)
- SHLD1 (shieldin complex subunit 1)
- MS4A1 (membrane spanning 4-domains A1)
- SHISAL2A (shisa like 2A)
- ELL3 (elongation factor for RNA polymerase II 3)
- NCF1 (neutrophil cytosolic factor 1)
- POU2AF1 (POU class 2 homeobox associating factor 1)
- DTX1 (deltex E3 ubiquitin ligase 1)
- GRAP (GRB2 related adaptor protein)
- PTPRCAP (protein tyrosine phosphatase receptor type C associated protein)
- SP140 (SP140 nuclear body protein)
- IRAG2 (inositol 1,4,5-triphosphate receptor associated 2)
- POU2F2 (POU class 2 homeobox 2)
- LIMD2 (LIM domain containing 2)
- TNFRSF17 (TNF receptor superfamily member 17)
- CD37 (CD37 molecule)
- LAT2 (linker for activation of T cells family member 2)
- STAG3 (STAG3 cohesin complex component)
- CD22 (CD22 molecule)
- PAX5 (paired box 5)
- CAMP (cathelicidin antimicrobial peptide)
- CD19 (CD19 molecule)
- ZC3H12D (zinc finger CCCH-type containing 12D)
- BCL2A1 (BCL2 related protein A1)
- CD72 (CD72 molecule)
- BFSP2 (beaded filament structural protein 2)
- ZC2HC1B (zinc finger C2HC-type containing 1B)
- MEF2B (myocyte enhancer factor 2B)
- TNFRSF13C (TNF receptor superfamily member 13C)
- BLK (BLK proto-oncogene, Src family tyrosine kinase)
- IL40 (interleukin 40)
- SERPINA9 (serpin family A member 9)
- MAP4K1 (mitogen-activated protein kinase kinase kinase kinase 1)
- KBTBD8 (kelch repeat and BTB domain containing 8)
- RHOH (ras homolog family member H)
- PRPSAP2 (phosphoribosyl pyrophosphate synthetase associated protein 2)
- POLD4 (DNA polymerase delta 4, accessory subunit)
- NLRP11 (NLR family pyrin domain containing 11)
- CD79B (CD79b molecule)
- MIXL1 (Mix paired-like homeobox)
- PLA2G2D (phospholipase A2 group IID)
- HMHB1 (histocompatibility minor HB-1)
- SPMIP7 (sperm microtubule inner protein 7)
- BORCS8-MEF2B (BORCS8-MEF2B readthrough)
- FERMT3 (FERM domain containing kindlin 3)
- CD79A (CD79a molecule)
- IZUMO4 (IZUMO family member 4)
- MMP20 (matrix metallopeptidase 20)
- HCLS1 (hematopoietic cell-specific Lyn substrate 1)
- PCED1B (PC-esterase domain containing 1B)
- CD83 (CD83 molecule)
- CCDC195 (coiled-coil domain containing 195)
- SEPTIN1 (septin 1)
- CNR2 (cannabinoid receptor 2)
- KLHL6 (kelch like family member 6)
- CORO1B (coronin 1B)
- VPREB3 (V-set pre-B cell surrogate light chain 3)
- HCST (hematopoietic cell signal transducer)
- DNAJC5B (DnaJ heat shock protein family (Hsp40) member C5 beta)
- CD40 (CD40 molecule)
- LTA (lymphotoxin alpha)
- RFTN1 (raftlin, lipid raft linker 1)
- COMMD1 (copper metabolism domain containing 1)
- ERFL (ETS repressor factor like)
- SPATC1 (spermatogenesis and centriole associated 1)
- GRAPL (GRB2 related adaptor protein like)
- LPXN (leupaxin)
- SNX11 (sorting nexin 11)
- LMO2 (LIM domain only 2)
- WAS (WASP actin nucleation promoting factor)
- CORO1A (coronin 1A)
- FCRL3 (Fc receptor like 3)
- FCER2 (Fc epsilon receptor II)
- IRF8 (interferon regulatory factor 8)
- GNGT2 (G protein subunit gamma transducin 2)
- HLA-DOB (major histocompatibility complex, class II, DO beta)
- IL4 (interleukin 4)
- IL21R (interleukin 21 receptor)
- BATF (basic leucine zipper ATF-like transcription factor)
- CD27 (CD27 molecule)
- EBI3 (Epstein-Barr virus induced 3)
- MCOLN2 (mucolipin TRP cation channel 2)
- TLR9 (toll like receptor 9)
- NFKBIE (NFKB inhibitor epsilon)
- TLR10 (toll like receptor 10)
- FCRL2 (Fc receptor like 2)
- CD48 (CD48 molecule)
